Transcription factor: Sin3a (SIN3 transcription regulator family member A)
Species: Mus musculus
Database: TFLink, small-scale evidence

Targets (8):
- Cebpb (CCAAT/enhancer binding protein beta): inferred by curator [TRRUST]; PMID 21521687, 29087512
- Map4 (microtubule-associated protein 4): chromatin immunoprecipitation assay, inferred by curator [GTRD, TRRUST]; PMID 29087512, 27924024, 10521394
- Nanos2 (nanos C2HC-type zinc finger 2): inferred by curator [TRRUST]; PMID 23824843, 29087512
- Nos2 (nitric oxide synthase 2, inducible): inferred by curator [TRRUST]; PMID 23824843, 29087512
- Rest (RE1-silencing transcription factor): chromatin immunoprecipitation assay, inferred by curator [GTRD, TRRUST]; PMID 29087512, 27924024, 10734093
- Smarca4 (SWI/SNF related, matrix associated, actin dependent regulator of chromatin, subfamily a, member 4): chromatin immunoprecipitation assay, inferred by curator [GTRD, TRRUST]; PMID 16800816, 29087512, 27924024
- Sp3 (trans-acting transcription factor 3): chromatin immunoprecipitation assay, inferred by curator [GTRD, TRRUST]; PMID 29087512, 27924024, 17670746
- Star (steroidogenic acute regulatory protein): inferred by curator [TRRUST]; PMID 29087512, 16109738
